# 12821946-Table5

Organism: Homo sapiens
Source: Harmonizome dataset GeneSigDB Published Gene Signatures
Set type: PubMedID
Association: gene-PubMedID associations by PubMedID of publication reporting gene signature
Measurement: association by data aggregation

Genes (80):
SULF1, H2AC19, SLC16A4, TNFAIP6, OAS2, CLU, TRIM14, PLAU, IL32, CFH, TDRD7, BST2, IGFBP4, TGM2, ALDH1A3, AIM2, HLA-F, CFHR1, PLAAT4, IFI44L, HTATIP2, IFI44, AEBP1, TNFAIP2, OASL,
CXCL1, TSPYL5, MDK, CXCL2, DDR1, LY6E, TM4SF1, MMP1, TFPI2, SECTM1, IRF7, CYP1B1, LRIG1, FBLN2, ISG20, UBE2L6, IFIT3, H2AC20, TES, CXCL8, BMP2, RRAD, OPTN, MIF, ICAM1,
DKK1, BIRC3, ISG15, IFI30, MXRA5, TNFSF10, F3, HDAC9, ABCC3, IFI6, VAMP5, MX1, TMEM184B, OAS1, RSAD2, BDKRB2, STAT1, NMB, CA12, DUSP6, IGFBP6, MX2, IFITM1, HLA-C, DUSP5,
CXCL3, STAMBP, IFI27, AKAP12, LITAF

Study: PMID:12821946
Link: http://genesigdb.org/genesigdb/signaturedetail.jsp?signatureId=12821946-Table5
